Organism: Homo sapiens
Source: Harmonizome dataset NURSA Protein-Protein Interactions
Set type: interacting protein
Association: protein-protein associations by co-occurrence of proteins in complexes recovered using IP-MS
Measurement: protein complex by immuno-precipitation followed by mass spectrometry

Genes (3):
- SEPTIN10 (septin 10)
- SEPTIN6 (septin 6)
- SEPTIN8 (septin 8)

Gene set: SEPT7
septin 7. This gene encodes a protein that is highly similar to the CDC10 protein of Saccharomyces cerevisiae. The protein also shares similarity with Diff 6 of Drosophila and with H5 of mouse. Each of these similar proteins, including the yeast CDC10, contains a GTP-binding motif. The yeast CDC10 protein is a structural component of the 10 nm filament which lies inside the cytoplasmic membrane and is essential for cytokinesis. This human protein functions in gliomagenesis and in the suppression of glioma cell growth, and it is required for the association of centromere-associated protein E with the kinetochore. Alternative splicing results in multiple transcript variants. Several related pseudogenes have been identified on chromosomes 5, 7, 9, 10, 11, 14, 17 and 19. [provided by RefSeq, Jul 2011] (NCBI Entrez Gene Database, 989)
Link: http://www.ncbi.nlm.nih.gov/gene/989
